# sphingolipid intramembrane carrier activity

Organism: Mus musculus
Source: Gene Ontology annotations
Aspect: molecular function
Evidence codes: IDA direct assay; IMP mutant phenotype

Enables the directed movement of sphingolipids into, out of or within a cell, or between cells. Sphingolipids are a class of lipids containing the long-chain amine diol sphingosine or a closely related base (a sphingoid).

Genes annotated directly (2):
- Mfsd2b (MFSD2 lysolipid transporter B, sphingolipid): enables, IMP PMID:29045386; IDA PMID:29563527; IDA PMID:33334894; IDA PMID:33785361; 1 more
- Spns2 (SPNS lysolipid transporter 2, sphingosine-1-phosphate): enables, IDA PMID:23103166; IDA PMID:33785361; IDA PMID:34260944

Further genes annotated to more specific terms (6):
- Abcb1a (ATP-binding cassette, sub-family B member 1A)
- Atp10b (ATPase, class V, type 10B)
- Abca1 (ATP-binding cassette, sub-family A member 1)
- Abca2 (ATP-binding cassette, sub-family A member 2)
- Atp10a (ATPase, class V, type 10A)
- Abcb1b (ATP-binding cassette, sub-family B member 1B)

Identifier: GO:0046624
Parent terms: is a intramembrane lipid carrier activity
Child terms with annotated genes: sphingolipid floppase activity (4); glycosylceramide flippase activity (2)
